GABA biosynthetic process
Macaca mulatta, Gene Ontology annotations

The chemical reactions and pathways resulting in the formation of gamma-aminobutyric acid (GABA, 4-aminobutyrate), an amino acid which acts as a neurotransmitter in some organisms.

Identifier: GO:0009449
Synonyms: 4-aminobutanoate biosynthesis; 4-aminobutanoate biosynthetic process; 4-aminobutyrate biosynthesis; 4-aminobutyrate biosynthetic process; GABA biosynthesis; gamma-aminobutyric acid anabolism
Parent terms: is a amino acid biosynthetic process; is a non-proteinogenic amino acid biosynthetic process
Aspect: biological process
Evidence codes: IBA biological aspect of ancestor; IEA electronic annotation

Genes annotated directly (2):
- GAD1 (glutamate decarboxylase 1): involved in, IBA; IEA
- GAD2 (glutamate decarboxylase 2): involved in, IBA
